GO term: ureter development
Species: Homo sapiens
Database: Gene Ontology annotations
Description: The process whose specific outcome is the progression of the ureter over time, from its formation to the mature structure. The ureter is a muscular tube that transports urine from the kidney to the urinary bladder or from the Malpighian tubule to the hindgut.
Identifier: GO:0072189
Parent terms: is a tube development; is a animal organ development; part of renal system development
Child terms with annotated genes: ureter maturation (1); ureter urothelium development (2); ureter morphogenesis (2)
Aspect: biological process
Evidence codes: IMP mutant phenotype; ISS sequence or structural similarity

Genes annotated directly (5):
- TBX18 (T-box transcription factor 18): involved in, IMP PMID:26235987
- SOX17 (SRY-box transcription factor 17): involved in, IMP PMID:20960469
- NPHP3 (nephrocystin 3): involved in, IMP PMID:18371931
- PAX2 (paired box 2): involved in, ISS
- FOXF1 (forkhead box F1): involved in, IMP PMID:19500772

Further genes annotated to more specific terms (4):
- BMP4 (bone morphogenetic protein 4)
- OSR1 (odd-skipped related transcription factor 1)
- SOX8 (SRY-box transcription factor 8)
- SOX9 (SRY-box transcription factor 9)
